MP_ENLARGED_INGUINAL_LYMPH_NODES
Mus musculus, MSigDB 2026.2.Mm, Mammalian Phenotype Ontology

increased size of the lymph nodes located in the groin area

Exact source: MP:0009623

Members (8):
Irf2, Il6st, Cebpb, Hr, Prkch, Gpr132, Nos2, Plcd1
